Organism: Rattus norvegicus
Source: Reactome, Enrichment Map gene sets
Note: members projected from human orthologs

Genes (61):
- Adrm1 (ADRM1 26S proteasome ubiquitin receptor)
- Akt1 (AKT serine/threonine kinase 1)
- Akt2 (AKT serine/threonine kinase 2)
- Akt3 (AKT serine/threonine kinase 3)
- Cables1 (Cdk5 and Abl enzyme substrate 1)
- Ccna1 (cyclin A1)
- Ccna2 (cyclin A2)
- Ccnd1 (cyclin D1)
- Ccne1 (cyclin E1)
- Ccne2 (cyclin E2)
- Ccnh (cyclin H)
- Cdc25a (cell division cycle 25A)
- Cdk2 (cyclin dependent kinase 2)
- Cdk4 (cyclin-dependent kinase 4)
- Cdk7 (cyclin-dependent kinase 7)
- Cdkn1a (cyclin-dependent kinase inhibitor 1A)
- Cdkn1b (cyclin-dependent kinase inhibitor 1B)
- Cdkn1c (cyclin-dependent kinase inhibitor 1C)
- Cks1b (CDC28 protein kinase regulatory subunit 1B)
- Cul1 (cullin 1)
- Mnat1 (MNAT1 component of CDK activating kinase)
- Psma1 (proteasome 20S subunit alpha 1)
- Psma2 (proteasome 20S subunit alpha 2)
- Psma3 (proteasome 20S subunit alpha 3)
- Psma4 (proteasome 20S subunit alpha 4)
- Psma5 (proteasome 20S subunit alpha 5)
- Psma6 (proteasome 20S subunit alpha 6)
- Psma7 (proteasome 20S subunit alpha 7)
- Psmb1 (proteasome 20S subunit beta 1)
- Psmb2 (proteasome 20S subunit beta 2)
- Psmb3 (proteasome 20S subunit beta 3)
- Psmb4 (proteasome 20S subunit beta 4)
- Psmb5 (proteasome 20S subunit beta 5)
- Psmb6 (proteasome 20S subunit beta 6)
- Psmb6l1 (proteasome 20S subunit beta 6 like 1)
- Psmb7 (proteasome 20S subunit beta 7)
- Psmc1 (proteasome 26S subunit, ATPase 1)
- Psmc2 (proteasome 26S subunit, ATPase 2)
- Psmc3 (proteasome 26S subunit, ATPase 3)
- Psmc4 (proteasome 26S subunit, ATPase 4)
- Psmc5 (proteasome 26S subunit, ATPase 5)
- Psmc6 (proteasome 26S subunit, ATPase 6)
- Psmd1 (proteasome 26S subunit, non-ATPase 1)
- Psmd11 (proteasome 26S subunit, non-ATPase 11)
- Psmd12 (proteasome 26S subunit, non-ATPase 12)
- Psmd13 (proteasome 26S subunit, non-ATPase 13)
- Psmd14 (proteasome 26S subunit, non-ATPase 14)
- Psmd2 (proteasome 26S subunit ubiquitin receptor, non-ATPase 2)
- Psmd3 (proteasome 26S subunit, non-ATPase 3)
- Psmd6 (proteasome 26S subunit, non-ATPase 6)
- Psmd7 (proteasome 26S subunit, non-ATPase 7)
- Psmd8 (proteasome 26S subunit, non-ATPase 8)
- Ptk6 (protein tyrosine kinase 6)
- Rb1 (RB transcriptional corepressor 1)
- Rps27a (ribosomal protein S27a)
- Skp1 (S-phase kinase-associated protein 1)
- Skp2 (S-phase kinase associated protein 2)
- Ubb (ubiquitin B)
- Ubbl1 (ubiquitin B like 1)
- Ubc (ubiquitin C)
- Wee1 (WEE1 G2 checkpoint kinase)

Pathway: Cyclin E associated events during G1 S transition
Identifier: 10183717
